# SW626

Organism: Homo sapiens
Source: Harmonizome dataset COSMIC Cell Line Gene Mutation Profiles
Set type: cell line
Association: gene-cell line associations by mutation of gene in cell line
Measurement: gene mutation by data aggregation

Human, ovary, adenocarcinoma cell line. (BRENDA Tissue and Enzyme Source Ontology, BTO_0001881)

Genes (329):
AASDHPPT, ABHD17A, ACTL6A, ACTR8, ADAMTS10, ADAMTS8, ADAMTSL3, ADCY6, ADGRB3, ADH5, AFF1, AKAP6, ALMS1, AMBRA1, AMDHD1, ANKRD18B, ANKRD35, ANKRD36C, ANKRD50, ANP32B, AP2A1, APC, APOF, ARAP2, ARFGAP3,
ARHGEF11, ASPRV1, ATP6V1H, ATP8A2, ATR, ATXN3, AXIN1, BHMT2, BIRC6, BMP8A, BMP8B, BNC2, BTBD8, C2CD3, C8A, CACNA1B, CACNA2D4, CCDC152, CDC20, CDC42BPA, CDH10, CDH15, CELF5, CES4A, CFAP43,
CIB2, CIT, CLCN4, CMAHP, CMYA5, CNTN4, COL1A2, COL9A3, CPNE6, CPT2, CR1, CRMP1, CRYGN, CSNK1A1L, CSNK2A1, CUBN, CUL9, CYLC1, CYP24A1, CYP4F8, DDX12P, DGKD, DISC1, DNAH11, DNAJC13,
DOCK1, DOCK2, DOCK5, DOK5, DTNBP1, DUSP22, DYNC2H1, EGLN1, EGR3, EHD4, EMC1, EPB41L4A, EPHA8, EPHB3, ERBB2, FAM114A1, FAM161A, FAM168A, FAM174B, FAM180B, FAM81A, FAN1, FAP, FBXO17, FCER2,
FILIP1L, FLNC, FREM1, FSTL4, GAB2, GADL1, GARIN1A, GBA1, GFRA3, GMPPB, GOLGA6C, GOLGA8G, GPR152, GPR174, GPR179, GTF2E1, GUF1, HADHA, HBS1L, HDAC10, HDAC9, HERC2, HHLA1, HIP1, HMGCS2,
HPS5, HSPG2, HYCC2, HYDIN, IFFO2, IGDCC3, IGF2BP3, IGSF10, IL2RB, ILDR1, IMMP1L, ITGA10, ITPR2, IVNS1ABP, JMJD4, KCNJ6, KCNS2, KDM3A, KDM6A, KIAA1217, KIAA1958, KLHL42, KRAS, KRTAP1-5, KRTAP10-1,
L1TD1, L3MBTL1, LAMA1, LARP4B, LCN1, LONP1, LPA, LRRC2, LRRN4, LZTR1, MAN2C1, MAP2K4, MAP7, MAPK9, MECP2, MED13L, MICAL1, MKI67, MMEL1, MMP9, MON2, MRM2, MROH2A, MSI1, MTHFSD,
MUC16, MUC2, MUC4, MYBPC3, MYH1, MYLK, MYO5B, MYT1L, NCOR2, NEB, NETO1, NFASC, NFATC2, NFE2L3, NOTCH2, NR5A2, NRDC, NRXN1, NSUN5, ODF2, OPN1SW, OR10A2, OR10K1, OR2T4, OR5L2,
OR5T1, P3H3, P4HB, PAK4, PBXIP1, PCCB, PCDH18, PCDHA10, PCDHB10, PCDHB3, PDZD2, PELP1, PEX5, PFKFB2, PGBD4, PHACTR2, PHF14, PIEZO1, PINK1, PIWIL3, PKHD1, PLEKHG2, POF1B, POLR1E, POM121L3P,
POTEH, PPP1R14A, PRDM8, PRG4, PRICKLE4, PRTG, PTCH2, PTPRD, PTPRN2, PTPRT, PTPRZ1, QRFPR, RBL1, RBM4B, REG3G, RFX2, RGS13, RHAG, RHBG, RHEBL1, RHOD, RHOXF2, RNF11, RNF148, RORB,
RPL37A, RTKN2, RYR2, SAGE1, SALL1, SARS2, SATB1, SCAMP5, SCGB1A1, SCN11A, SCN7A, SDAD1, SDK2, SERPINA6, SH2D3C, SLC12A5, SLC5A2, SLC6A20, SLC71A1, SLCO3A1, SMAD4, SMPD3, SMYD4, SNRNP35, SNU13,
SNX7, SP8, SPEN, SPTLC1, SRPX, SSH1, ST14, STAB1, STAT5B, STK16, SUN1, SYNE1, TBC1D30, TBX5, THBS3, TJP1, TMEM50A, TMF1, TNF, TNFRSF10C, TNFRSF8, TOX3, TP53, TPCN2, TRIML1,
TRRAP, TTN, TTPAL, TUBGCP6, UBE4B, UNC13C, UST, UTP3, VEPH1, VPS33A, VPS45, WDR38, WFDC3, WSCD2, XIRP1, XPR1, YIPF7, ZFP28, ZIC5, ZMIZ2, ZNF143, ZNF202, ZNF570, ZNF581, ZNF648,
ZNF672, ZNF705A, ZNF736, ZNF788P
